membrane raft assembly
Macaca mulatta, Gene Ontology annotations

The aggregation, arrangement and bonding together of a set of components to form a membrane raft, a small (10-200 nm), heterogeneous, highly dynamic, sterol- and sphingolipid-enriched membrane domains that compartmentalizes cellular processes.

Identifier: GO:0001765
Synonyms: lipid raft assembly
Parent terms: is a membrane raft organization; is a membrane assembly
Child terms with annotated genes: plasma membrane raft assembly (8)
Aspect: biological process
Evidence codes: IEA electronic annotation

Genes annotated directly: involved in, IEA (4):
ANXA2 EMP2 RFTN1 LRCH4

Further genes annotated to more specific terms (7):
PACSIN2, FLOT1, CAV3, CAV2, ILK, CAV1, ARFGAP3
